# Yaba-like disease virus 19L protein (gene: 19L)

Organism: Homo sapiens
Source: Enrichr library Virus-Host PPI P-HIPSTer 2020
Set type: human proteins that interact, or are predicted to interact, with a virus or viral protein
Resource: http://phipster.org/

Genes (189):
ABTB1, ABTB2, ABTB3, APP, ARHGEF4, BACH1, BACH2, BAG3, BCL6, BCL6B, BRCA1, BTBD1, BTBD17, BTBD18, BTBD19, BTBD3, BTBD6, BTBD8, BTBD9, CALM1, CCIN, CD8A, CUL1, ENC1, EP300,
ESR1, EZR, FBXO2, FBXO6, FN1, GAN, GMCL1, GMCL2, GRB2, HDAC1, HIC1, HIC2, HSPA4, HSPA5, HSPA8, IBTK, ISG15, IVNS1ABP, KBTBD11, KBTBD12, KBTBD13, KBTBD2, KBTBD3, KBTBD4, KBTBD6,
KBTBD8, KCNC1, KCNG2, KCNRG, KCTD10, KCTD13, KCTD14, KCTD17, KCTD21, KCTD3, KCTD4, KCTD6, KCTD9, KEAP1, KLHDC10, KLHDC3, KLHDC8A, KLHDC8B, KLHL1, KLHL10, KLHL11, KLHL12, KLHL13, KLHL14, KLHL15,
KLHL17, KLHL18, KLHL2, KLHL20, KLHL21, KLHL22, KLHL23, KLHL24, KLHL25, KLHL26, KLHL27, KLHL28, KLHL29, KLHL3, KLHL30, KLHL31, KLHL32, KLHL33, KLHL34, KLHL35, KLHL36, KLHL38, KLHL4, KLHL40, KLHL41,
KLHL42, KLHL5, KLHL6, KLHL7, KLHL8, KLHL9, LGALS3BP, LZTR1, MSN, MYNN, NACC1, NACC2, NEDD8, PATZ1, PSMD1, RABEPK, RAD23B, RCBTB1, RCBTB2, RHOBTB1, RHOBTB2, RHOBTB3, SANBR, SFN, SHKBP1,
SLX4, SMAD3, SNCA, SPOP, SPOPL, SQSTM1, SRC, STAT1, STAT3, SUMO1, SUMO2, TARS1, TNFAIP1, UBC, UBD, VHL, VHLL, YWHAB, YWHAE, YWHAG, YWHAH, YWHAQ, YWHAZ, ZBTB1, ZBTB11,
ZBTB12, ZBTB14, ZBTB16, ZBTB17, ZBTB18, ZBTB2, ZBTB20, ZBTB21, ZBTB22, ZBTB24, ZBTB25, ZBTB26, ZBTB3, ZBTB32, ZBTB33, ZBTB34, ZBTB35, ZBTB37, ZBTB38, ZBTB39, ZBTB4, ZBTB40, ZBTB41, ZBTB42, ZBTB43,
ZBTB44, ZBTB45, ZBTB46, ZBTB47, ZBTB48, ZBTB49, ZBTB5, ZBTB6, ZBTB7A, ZBTB7B, ZBTB7C, ZBTB8A, ZBTB8B, ZBTB9
